Structure: gut
Species: Drosophila melanogaster
Database: Alliance of Genome Resources curated wild-type expression
Description: Structure consisting of a simple epithelium surrounded by visceral muscles, nerves and tracheae. The gut is divided into foregut, midgut and hindgut regions, based on developmental origin.
Identifier: FBbt:00047143
Parent terms: is a multi-tissue structure; part of alimentary canal
Child terms with annotated genes: embryonic/larval gut (2361); adult gut (239); gut epithelium (199); gut section (3165)
Further genes annotated only to more specific terms: 3203

Genes expressed here (2):
- how (held out wings): (prepupal stage P1, northern) PMID:16732586; (prepupal stage P1, immunohistochemistry) PMID:16732586
- mir-8 (mir-8 stem loop): (third instar larval stage, northern) PMID:20005803
